Disease: autosomal recessive osteopetrosis 4
Species: Mus musculus
Database: Alliance of Genome Resources disease annotations
Description: An osteopetrosis characterized by autosomal recessive inheritance that has material basis in homozygous or compound heterozygous mutation in the CLCN7 gene on chromosome 16p13.
Identifier: DOID:0110944
Synonyms: infantile malignant osteopetrosis 2; OPTB4
Parent terms: is a autosomal recessive disease; is a osteopetrosis
Evidence codes: IEA electronic annotation; TAS traceable author statement

Associated genes (1):
- Clcn7 (chloride channel, voltage-sensitive 7): implicated, TAS (Clcn7<tm2Tjj>) PMID:11207362; TAS (Clcn7<tm1Tjj>) PMID:11207362 | implicated via orthology, IEA based on CLCN7 (Hsa)
